GATOR1 complex
Gallus gallus, Gene Ontology annotations

A GTPase-activating protein (GAP) complex that regulates TORC1 signaling by interacting with the Rag GTPase. In human, the GATOR1 complex consists of DEPDC5, NPRL2, and NPRL3. In S. cerevisiae, this complex is referred to as SEACIT and contains the Iml1p, Npr2p, and Npr3p proteins.

Identifier: GO:1990130
Synonyms: IML1 complex; SEACIT complex
Parent terms: is a protein-containing complex; part of Seh1-associated complex
Aspect: cellular component
Evidence codes: IBA biological aspect of ancestor; IEA electronic annotation

Genes annotated directly (3):
- DEPDC5 (DEP domain containing 5): part of, IBA; IEA
- NPRL3 (NPR3 like, GATOR1 complex subunit): part of, IBA; IEA
- SZT2 (seizure threshold 2 homolog (mouse)): colocalizes with, IEA
